# GOBP_REGULATION_OF_CDC42_PROTEIN_SIGNAL_TRANSDUCTION

Organism: Mus musculus
Source: MSigDB 2026.2.Mm, GO biological process

regulation of Cdc42 protein signal transduction

Members (12):
- Abca1 (ATP-binding cassette, sub-family A member 1)
- Abl1 (Abl proto-oncogene 1, non-receptor tyrosine kinase)
- Apoa1 (apolipoprotein A-I)
- Apoc3 (apolipoprotein C-III)
- Apoe (apolipoprotein E)
- Arhgef16 (Rho guanine nucleotide exchange factor 16)
- Ccl19 (C-C motif chemokine ligand 19)
- Ccr7 (C-C motif chemokine receptor 7)
- Nrp1 (neuropilin 1)
- Ralbp1 (ralA binding protein 1)
- Rit2 (Ras-like without CAAX 2)
- Tax1bp3 (Tax1 (human T cell leukemia virus type I) binding protein 3)

Exact source: GO:0032489
